Organism: Homo sapiens
Source: Rat Genome Database disease ontology annotations
Evidence codes: IAGP association of genotype and phenotype

Genes annotated directly (1):
- COA3 (cytochrome c oxidase assembly factor 3): IAGP from ClinVar; IAGP from OMIM; IAGP from ClinVar PMID:25741868; 1 more

Disease: mitochondrial complex IV deficiency nuclear type 14
A COX deficiency, benign infantile mitochondrial myopathy that has material basis in compound heterozygous mutation in the COA3 gene on chromosome 17q21.2.
Identifier: DOID:0070499
Synonyms: COA3-RELATED CONDITION; MC4DN14
Parent terms: is a autosomal recessive disease; is a COX deficiency, benign infantile mitochondrial myopathy
